RPL35A
Homo sapiens, Enrichr library huMAP

Set type: proteins that physically interact with the named protein or belong to its complex
Resource: http://proteincomplexes.org/

Genes (36):
EBNA1BP2, NOLC1, RPF2, RPL10, RPL10A, RPL11, RPL13, RPL14, RPL21, RPL22, RPL23A, RPL26, RPL27, RPL27A, RPL3, RPL30, RPL34, RPL36AL, RPL37, RPL6, RPL7, RPLP2, RPS15, RPS15A, RPS20,
RPS25, RPS27, RPS3, RPS3A, RPS4X, RPS5, RPS8, RPS9, SLC25A5, UBA52, YBX1
